# immunodeficiency 101

Organism: Xenopus laevis
Source: Alliance of Genome Resources disease annotations
Evidence codes: IEA electronic annotation

A primary immunodeficiency disease that is characterized by reactivation of varicella zoster virus (VZV) infection in adulthood after primary childhood infection with VZV and that has material basis in heterozygous mutation in the POLR3F gene on chromosome 20p11.

Associated genes (1):
- polr3f.L (polymerase (RNA) III (DNA directed) polypeptide F, 39 kDa L homeolog): implicated via orthology, IEA based on POLR3F (Hsa)

Identifier: DOID:0061071
Synonyms: IMD101; immunodeficiency 101 varicella zoster virus-specific
Parent terms: is a autosomal dominant disease; is a primary immunodeficiency disease
